# abnormal long bone internal diameter

Organism: Mus musculus
Source: Mouse Genome Informatics, Mammalian Phenotype annotations of single-gene genotypes

anomaly of the cross-sectional distance that extends from one lateral edge of a long bone marrow cavity, through its center and to the opposite lateral edge of the bone marrow cavity through the mid point of the bone

Genes whose perturbation gives this phenotype (1):
- Tnfsf11 (tumor necrosis factor (ligand) superfamily, member 11): Tnfsf11<tm1Ywc>/Tnfsf11<tm1Ywc> PMID:22836362; Tnfsf11<gum>/Tnfsf11<gum> PMID:26234751

Further genes annotated to more specific terms (6):
- Rin3 (Ras and Rab interactor 3)
- Ezh2 (enhancer of zeste 2 polycomb repressive complex 2 subunit)
- Stim1 (stromal interaction molecule 1)
- Mir188 (microRNA 188)
- Lgals3 (lectin, galactose binding, soluble 3)
- Ppib (peptidylprolyl isomerase B)

Identifier: MP:0013619
Synonyms: abnormal long bone endosteal diameter; abnormal long bone inner diameter; abnormal long bone marrow cavity diameter; abnormal long bone medullary cavity diameter
Parent terms: is a abnormal long bone morphology; is a abnormal bone marrow cavity size
Child terms with annotated genes: increased internal diameter of femur (3); decreased internal diameter of femur (4); decreased internal diameter of tibia (1)
